postsynapse assembly
Homo sapiens, Harmonizome dataset GO Biological Process Annotations 2023

Link: http://amigo.geneontology.org/amigo/term/GO_0099068
Set type: biological process
Association: gene-biological process associations from curated gene annotations
Measurement: association by literature curation

Genes (10):
LRP4, NLGN4Y, NRXN2, NLGN1, NRXN1, WNT5A, NLGN3, WNT7A, NLGN2, NLGN4X
